DG(20:5(5Z,8Z,11Z,14Z,17Z)/22:5(4Z,7Z,10Z,13Z,16Z)/0:0)
Homo sapiens, Harmonizome dataset HMDB Metabolites of Enzymes

Link: http://www.hmdb.ca/metabolites/HMDB07583
Set type: metabolite
Association: protein-metabolite associations by manual literature curation
Measurement: association by literature curation

Genes (120):
AGK, AKAP13, ARAF, ARHGAP29, ARHGAP45, ARHGEF2, ARHGEF28, AWAT1, AWAT2, BRAF, CDC42BPA, CDC42BPB, CDC42BPG, CDIPT, CDS1, CDS2, CEL, CHN1, CHN2, CHPT1, CIT, DAGLA, DAGLB, DEF8, DGAT1,
DGAT2, DGAT2L6, DGKA, DGKB, DGKD, DGKE, DGKG, DGKH, DGKI, DGKK, DGKQ, DGKZ, GAL3ST1, GMIP, KSR1, KSR2, LIPC, LIPE, LIPF, LIPG, LPL, MOGAT1, MOGAT2, MOGAT3, MYO9A,
MYO9B, PCYT1A, PDZD8, PGS1, PITPNM1, PLCB1, PLCB2, PLCB3, PLCB4, PLCD1, PLCD3, PLCD4, PLCE1, PLCG1, PLCG2, PLCH1, PLCH2, PLCZ1, PLEKHM1, PLEKHM1P1, PLEKHM3, PLPP1, PLPP2, PLPP3, PNLIP,
PNLIPRP1, PNLIPRP2, PNLIPRP3, PNPLA2, PNPLA3, PNPLA4, PRKCA, PRKCB, PRKCD, PRKCE, PRKCG, PRKCH, PRKCI, PRKCQ, PRKCZ, PRKD1, PRKD2, PRKD3, RACGAP1, RAF1, RAPGEF2, RASGRP1, RASGRP2, RASGRP3, RASGRP4,
RASSF1, RASSF5, ROCK1, ROCK2, SGMS1, SGMS2, SNTG1, STAC, STAC2, STAC3, TNS2, TRPC3, TRPC6, TRPC7, UNC13A, UNC13B, UNC13C, VAV1, VAV2, VAV3
